Fibroblast, Heart
Homo sapiens, CellMarker 2.0

Cell Ontology: CL:0000057
Papers: Single-Cell Sequencing of the Healthy and Diseased Heart Reveals Cytoskeleton-Associated Protein 4 as a New Modulator of Fibroblasts Activation. Circulation 2018 (PMID 29386203) | Cardiac Fibroblast Diversity. Annual review of physiology 2020 (PMID 32040933) | Reactivation of the Epicardium at the Origin of Myocardial Fibro-Fatty Infiltration During the Atrial Cardiomyopathy. Circulation research 2020 (PMID 32175811) | Cardiac fibroblast diversity in health and disease. Matrix biology : journal of the International Society for Matrix Biology 2020 (PMID 32446910) | Sex-Specific Control of Human Heart Maturation by the Progesterone Receptor. Circulation 2021 (PMID 33682422) | Fibroblast-Specific Proteotranscriptomes Reveal Distinct Fibrotic Signatures of Human Sinoatrial Node in Nonfailing and Failing Hearts. Circulation 2021 (PMID 33874740) | Unfolded Protein Response as a Compensatory Mechanism and Potential Therapeutic Target in PLN R14del Cardiomyopathy. Circulation 2021 (PMID 33928785) | Epicardial differentiation drives fibro-fatty remodelingin arrhythmogenic cardiomyopathy. Science translational medicine 2021 (PMID 34550725)
Tissue: Heart
Condition: normal

Marker genes (18):
- TCF21 (transcription factor 21): review (PMID 32446910)
- THY1 (Thy-1 cell surface antigen): experiment (PMID 35258704)
- Tcf-21: experiment (PMID 32175811)
- POSTN (periostin): experiment (PMID 33874740)
- PDGFRA (platelet derived growth factor receptor alpha): experiment (PMID 35258704)
- COL3A1 (collagen type III alpha 1 chain): experiment (PMID 33928785)
- DCN (decorin): experiment (PMID 33682422)
- ITA4: experiment (PMID 33874740)
- LTBP2 (latent transforming growth factor beta binding protein 2): experiment (PMID 33874740)
- FN1 (fibronectin 1): experiment (PMID 33928785)
- DDR2 (discoidin domain receptor tyrosine kinase 2): experiment (PMID 35258704); review (PMID 32040933)
- Pdgfrα: review (PMID 32040933)
- COL1A1 (collagen type I alpha 1 chain): experiment (PMID 33928785, 35258704); review (PMID 32446910)
- ALDH1A1 (aldehyde dehydrogenase 1 family member A1): experiment (PMID 35258704)
- CADH2: experiment (PMID 33874740)
- CKAP4 (cytoskeleton associated protein 4): single-cell sequencing (PMID 29386203)
- ACTA2 (actin alpha 2, smooth muscle): experiment (PMID 34550725)
- COL2A1 (collagen type II alpha 1 chain): experiment (PMID 34550725, 35467958)
